Organism: Homo sapiens
Source: DisGeNET, all sources
Class: Disease or Syndrome

Score below 0.1, mostly text-mined (47):
- HLA-DQB1 (major histocompatibility complex, class II, DQ beta 1)
- KRT16 (keratin 16)
- ADRB2 (adrenoceptor beta 2)
- TSPO (translocator protein)
- ZNF35 (zinc finger protein 35)
- CD160 (CD160 molecule)
- B3GAT1 (beta-1,3-glucuronyltransferase 1)
- MIR34A (microRNA 34a)
- DDR1 (discoidin domain receptor tyrosine kinase 1)
- CALCA (calcitonin related polypeptide alpha)
- CREBBP (CREB binding lysine acetyltransferase)
- CRHR1 (corticotropin releasing hormone receptor 1)
- CSF2 (colony stimulating factor 2)
- CSF3 (colony stimulating factor 3)
- ACE (angiotensin I converting enzyme)
- GABPA (GA binding protein transcription factor subunit alpha)
- GNAO1 (G protein subunit alpha o1)
- HLA-B (major histocompatibility complex, class I, B)
- HLA-DQB2 (major histocompatibility complex, class II, DQ beta 2)
- HLA-DRB1 (major histocompatibility complex, class II, DR beta 1)
- HLA-DRB6 (major histocompatibility complex, class II, DR beta 6 (pseudogene))
- IGHG3 (immunoglobulin heavy constant gamma 3 (G3m marker))
- IL1B (interleukin 1 beta)
- IL1R1 (interleukin 1 receptor type 1)
- IL1RN (interleukin 1 receptor antagonist)
- IL6 (interleukin 6)
- IL10 (interleukin 10)
- ITGAM (integrin subunit alpha M)
- KNG1 (kininogen 1)
- LAMC2 (laminin subunit gamma 2)
- MBP (myelin basic protein)
- MME (membrane metalloendopeptidase)
- MMP9 (matrix metallopeptidase 9)
- NFE2L2 (NFE2 like bZIP transcription factor 2)
- POMC (proopiomelanocortin)
- MAPK8 (mitogen-activated protein kinase 8)
- SCN9A (sodium voltage-gated channel alpha subunit 9)
- CCL2 (C-C motif chemokine ligand 2)
- STAT3 (signal transducer and activator of transcription 3)
- STAT5A (signal transducer and activator of transcription 5A)
- STAT5B (signal transducer and activator of transcription 5B)
- TWIST1 (twist family bHLH transcription factor 1)
- ADAMTS1 (ADAM metallopeptidase with thrombospondin type 1 motif 1)
- MCF2L2 (MCF.2 cell line derived transforming sequence-like 2)
- TWSG1 (twisted gastrulation BMP signaling modulator 1)
- MIR338 (microRNA 338)
- MIR939 (microRNA 939)

Disease: Complex Regional Pain Syndromes
UMLS: C0458219
